Organism: Homo sapiens
Source: miEAA, miRTarBase mature

microRNAs (3):
hsa-miR-215-5p, hsa-miR-148b-3p, hsa-miR-192-5p

microRNA set: CKLF
